Organism: Homo sapiens
Source: miEAA, NPInter mature

microRNAs (13):
hsa-miR-105-3p, hsa-miR-1182, hsa-miR-1204, hsa-miR-193a-3p, hsa-miR-196a-3p, hsa-miR-202-3p, hsa-miR-29b-2-5p, hsa-miR-3183, hsa-miR-376a-5p, hsa-miR-516b-3p, hsa-miR-518c-3p, hsa-miR-615-3p, hsa-miR-98-5p

microRNA set: TTLL11
